# MESR4

Organism: Drosophila melanogaster
Source: FlyEnrichr library GO Biological Process 2018
Set type: genes annotated to a Gene Ontology biological process

Genes (62):
Bap170, Bap55, Blm, C15, cad, Camta, Cfp1, CG10555, CG12071, CG2113, CG3328, CG8944, CrebA, CRIF, Deaf1, dpp, Dref, drm, dsx, e(y)2, e(y)3, E2f1, EcR, Eip93F, erm,
esg, Fmr1, FoxK, foxo, Iswi, Kdm4A, Lim1, lolal, mago, MED30, Mitf, MRG15, NC2beta, nito, nsl1, Nup358, oc, orb2, ovo, pAbp, pros, repo, Rheb, sens, sna,
Snr1, sob, Su(H), toy, Trl, trr, trx, Ubx, usp, Utx, vtd, zld
